Organism: Homo sapiens
Source: Harmonizome dataset HMDB Metabolites of Enzymes
Set type: metabolite
Association: protein-metabolite associations by manual literature curation
Measurement: association by literature curation

Genes (30):
- ABHD4 (abhydrolase domain containing 4, N-acyl phospholipase B)
- ATP10A (ATPase phospholipid transporting 10A (putative))
- ATP10B (ATPase phospholipid transporting 10B (putative))
- ATP10D (ATPase phospholipid transporting 10D (putative))
- ATP11A (ATPase phospholipid transporting 11A)
- ATP11B (ATPase phospholipid transporting 11B (putative))
- ATP11C (ATPase phospholipid transporting 11C (ATP11C blood group))
- ATP8A1 (ATPase phospholipid transporting 8A1)
- ATP8A2 (ATPase phospholipid transporting 8A2)
- ATP8B1 (ATPase phospholipid transporting 8B1)
- ATP8B2 (ATPase phospholipid transporting 8B2)
- ATP8B3 (ATPase phospholipid transporting 8B3)
- ATP8B4 (ATPase phospholipid transporting 8B4 (putative))
- ATP9A (ATPase phospholipid transporting 9A)
- CEPT1 (choline/ethanolamine phosphotransferase 1)
- NAPEPLD (N-acyl phosphatidylethanolamine phospholipase D)
- PEBP1 (phosphatidylethanolamine binding protein 1)
- PEBP4 (phosphatidylethanolamine binding protein 4)
- PISD (phosphatidylserine decarboxylase)
- PLD1 (phospholipase D1)
- PLD2 (phospholipase D2)
- PLD3 (phospholipase D family member 3)
- PLD4 (phospholipase D family member 4)
- PLSCR1 (phospholipid scramblase 1)
- PLSCR2 (phospholipid scramblase 2)
- PLSCR3 (phospholipid scramblase 3)
- PLSCR4 (phospholipid scramblase 4)
- PLSCR5 (phospholipid scramblase family member 5)
- PLTP (phospholipid transfer protein)
- SELENOI (selenoprotein I)

Set: PE(dm18:0/18:0)
Link: http://www.hmdb.ca/metabolites/HMDB11373
